# Lymphoma, T-Cell, Peripheral

Organism: Homo sapiens
Source: Harmonizome dataset CTD Gene-Disease Associations
Set type: disease
Association: gene-disease associations by manual literature curation
Measurement: association by literature curation

Genes (8):
- CD58 (CD58 molecule)
- B2M (beta-2-microglobulin)
- TET2 (tet methylcytosine dioxygenase 2)
- RHOA (ras homolog family member A)
- IDH2 (isocitrate dehydrogenase (NADP(+)) 2)
- ATM (ATM serine/threonine kinase)
- DNMT3A (DNA methyltransferase 3 alpha)
- FYN (FYN proto-oncogene, Src family tyrosine kinase)

Link: http://ctdbase.org/detail.go?type=disease&acc=MESH:D016411
